# hsa-miR-323b-5p

Organism: Homo sapiens
Source: Harmonizome dataset TargetScan Predicted Conserved microRNA Targets
Set type: microRNA
Association: target gene-microRNA associations predicted using conserved miRNA seed sequences
Measurement: association by computational motif search

Genes (106):
- LMAN1 (lectin, mannose binding 1)
- TAF5 (TATA-box binding protein associated factor 5)
- NDP (norrin cystine knot growth factor NDP)
- PAK2 (p21 (RAC1) activated kinase 2)
- BTAF1 (B-TFIID TATA-box binding protein associated factor 1)
- P3H1 (prolyl 3-hydroxylase 1)
- JAK1 (Janus kinase 1)
- NFKBIB (NFKB inhibitor beta)
- SLC41A2 (solute carrier family 41 member 2)
- SYT9 (synaptotagmin 9)
- LRRC8A (leucine rich repeat containing 8 VRAC subunit A)
- PGRMC2 (progesterone receptor membrane component 2)
- NPAS3 (neuronal PAS domain protein 3)
- DPH2 (diphthamide biosynthesis 2)
- CAMK2B (calcium/calmodulin dependent protein kinase II beta)
- CSNK1A1 (casein kinase 1 alpha 1)
- RNF24 (ring finger protein 24)
- TMEM115 (transmembrane protein 115)
- PIK3R3 (phosphoinositide-3-kinase regulatory subunit 3)
- GSK3B (glycogen synthase kinase 3 beta)
- SETD7 (SET domain containing 7, histone lysine methyltransferase)
- YIPF6 (Yip1 domain family member 6)
- SLC9A1 (solute carrier family 9 member A1)
- ALOX15B (arachidonate 15-lipoxygenase type B)
- NF2 (NF2, moesin-ezrin-radixin like (MERLIN) tumor suppressor)
- PLOD1 (procollagen-lysine,2-oxoglutarate 5-dioxygenase 1)
- TMEM245 (transmembrane protein 245)
- DUSP2 (dual specificity phosphatase 2)
- TCF12 (transcription factor 12)
- CD274 (CD274 molecule)
- PTBP2 (polypyrimidine tract binding protein 2)
- GOT2 (glutamic-oxaloacetic transaminase 2)
- ZMIZ1 (zinc finger MIZ-type containing 1)
- FBXO34 (F-box protein 34)
- ST18 (ST18 C2H2C-type zinc finger transcription factor)
- SYNGR3 (synaptogyrin 3)
- BCL2 (BCL2 apoptosis regulator)
- SH3RF3 (SH3 domain containing ring finger 3)
- ZNF70 (zinc finger protein 70)
- CHP1 (calcineurin like EF-hand protein 1)
- PAN3 (poly(A) specific ribonuclease subunit PAN3)
- SHMT1 (serine hydroxymethyltransferase 1)
- SLC26A7 (solute carrier family 26 member 7)
- CALCRL (calcitonin receptor like receptor)
- TFAP2B (transcription factor AP-2 beta)
- COPS2 (COP9 signalosome subunit 2)
- ANKRD34C (ankyrin repeat domain 34C)
- SIDT2 (SID1 transmembrane family member 2)
- ZFHX2 (zinc finger homeobox 2)
- BICRAL (BICRA like chromatin remodeling complex associated protein)
- NRIP1 (nuclear receptor interacting protein 1)
- FOXP2 (forkhead box P2)
- RAD23B (RAD23 nucleotide excision repair protein B)
- STRA6 (signaling receptor and transporter of retinol STRA6)
- VGLL3 (vestigial like family member 3)
- LHX6 (LIM homeobox 6)
- ITPR2 (inositol 1,4,5-trisphosphate receptor type 2)
- SCRIB (scribble planar cell polarity protein)
- FAM78A (family with sequence similarity 78 member A)
- PCGF5 (polycomb group ring finger 5)
- PLP1 (proteolipid protein 1)
- PRR12 (proline rich 12)
- FBN1 (fibrillin 1)
- METTL8 (methyltransferase 8, tRNA N3-cytidine)
- LGALSL (galectin like)
- ABRAXAS1 (abraxas 1, BRCA1 A complex subunit)
- TMEM26 (transmembrane protein 26)
- TEAD2 (TEA domain transcription factor 2)
- SEMA6B (semaphorin 6B)
- DESI1 (desumoylating isopeptidase 1)
- TET3 (tet methylcytosine dioxygenase 3)
- MRRF (mitochondrial ribosome recycling factor)
- HNRNPUL2 (heterogeneous nuclear ribonucleoprotein U like 2)
- ZCCHC8 (zinc finger CCHC-type containing 8)
- UBTF (upstream binding transcription factor)
- SPACA4 (sperm acrosome associated 4)
- PAX8 (paired box 8)
- DCAF7 (DDB1 and CUL4 associated factor 7)
- CCDC6 (coiled-coil domain containing 6)
- PDE4D (phosphodiesterase 4D)
- XYLT1 (xylosyltransferase 1)
- SLC39A9 (solute carrier family 39 member 9)
- STX1A (syntaxin 1A)
- ZSWIM5 (zinc finger SWIM-type containing 5)
- PTCH1 (patched 1)
- CLMN (calmin)
- KCMF1 (potassium channel modulatory factor 1)
- RBM15B (RNA binding motif protein 15B)
- GATC (glutamyl-tRNA amidotransferase subunit C)
- CLYBL (citramalyl-CoA lyase)
- RUNX1T1 (RUNX1 partner transcriptional co-repressor 1)
- KIF5C (kinesin family member 5C)
- KCNK3 (potassium two pore domain channel subfamily K member 3)
- PITPNM3 (PITPNM family member 3)
- ZIC1 (Zic family zinc finger 1)
- HIPK2 (homeodomain interacting protein kinase 2)
- LRP8 (LDL receptor related protein 8)
- EFCAB14 (EF-hand calcium binding domain 14)
- PRICKLE2 (prickle planar cell polarity protein 2)
- FAM120C (family with sequence similarity 120 member C)
- BCL2L11 (BCL2 like 11)
- CADM2 (cell adhesion molecule 2)
- CAPRIN1 (cell cycle associated protein 1)
- PLXNA2 (plexin A2)
- ANTXR2 (ANTXR cell adhesion molecule 2)
- ARHGAP26 (Rho GTPase activating protein 26)

Link: http://www.targetscan.org/cgi-bin/targetscan/vert_70/targetscan.cgi?mirg=hsa-miR-323b-5p
